Organism: Homo sapiens
Source: HGNC gene groups

Members (4):
IRAK1, IRAK2, IRAK3, IRAK4

Gene group: Interleukin 1 receptor associated kinase family (IRAKs)
References: PMID:11960013.
Identifier: HGNC group 3673
Parent terms: subgroup of TKL kinase families
